Organism: Canis lupus familiaris
Source: Gene Ontology annotations
Aspect: biological process
Evidence codes: IEA electronic annotation

Genes annotated directly (1):
- VSIR (V-set immunoregulatory receptor): involved in, IEA

GO term: negative regulation of CD8-positive, alpha-beta T cell proliferation
Any process that stops, prevents or reduces the frequency, rate or extent of CD8-positive, alpha-beta T cell proliferation.
Identifier: GO:2000565
Parent terms: is a negative regulation of alpha-beta T cell proliferation; is a regulation of CD8-positive, alpha-beta T cell proliferation; is a negative regulation of CD8-positive, alpha-beta T cell activation
Regulates: negatively regulates CD8-positive, alpha-beta T cell proliferation
